Organism: Homo sapiens
Source: Harmonizome dataset DisGeNET Gene-Disease Associations
Set type: disease
Association: gene-disease associations curated from genetic association studies
Measurement: genetic association by data aggregation from genome-wide association and other genetic association studies

Genes (35):
ADD2 CDK5R1 CDT1 CENPB COPS2 DLGAP2 DMD DMRT1 DMRT3 EDIL3 ETV6 GABRA5 GABRB3 GABRG3 IL33R MCPH1 MSH3 MYCN NEFM PEG10 PLP1 PRDM9 PRNP PTGES3 RRAS
RTL1 SETMAR SLC29A2 SNRPN TBPL1 TMED10 TPT1 TYRP1 UBE3A ZMYND11

Set: Isodicentric Chromosome 15 Syndrome
Link: https://www.disgenet.org/browser/0/1/0/C3711376
